Organism: Homo sapiens
Source: miEAA, miRWalk GO mature

microRNAs (6):
hsa-miR-215-5p, hsa-miR-135b-5p, hsa-let-7e-5p, hsa-miR-192-5p, hsa-miR-31-5p, hsa-mir-31

microRNA set: GO0007635 chemosensory behavior
